mRNA catabolic process
Schizosaccharomyces pombe, Gene Ontology annotations

The chemical reactions and pathways resulting in the breakdown of mRNA, messenger RNA, which is responsible for carrying the coded genetic 'message', transcribed from DNA, to sites of protein assembly at the ribosomes.

Identifier: GO:0006402
Synonyms: mRNA breakdown; mRNA catabolism; mRNA degradation
Parent terms: is a RNA catabolic process; is a negative regulation of gene expression; is a mRNA metabolic process
Child terms with annotated genes: nuclear-transcribed mRNA catabolic process (100); mitochondrial mRNA catabolic process (1); polyadenylation-dependent mRNA catabolic process (12); polyuridylation-dependent mRNA catabolic process (6)
Aspect: biological process
Evidence codes: IBA biological aspect of ancestor; IEA electronic annotation; ISO sequence orthology

Genes annotated directly (7):
- dcp2 (mRNA-decapping complex catalytic subunit Dcp2): involved in, IEA
- eap1 (eIF4E-associated protein Eap1): involved in, ISO
- rcd1 (CCR4-NOT complex subunit Rcd1): involved in, IEA
- ski2 (Ski complex RNA helicase Ski2): involved in, IEA
- snd1 (tudor domain and nuclease, Snd1): involved in, IBA
- SPOM_SPBC609.01 (Dis3-like exonuclease family protein): involved in, IBA
- sts5 (Dis3L2-like 3'-5'-exoribonuclease): involved in, IBA

Further genes annotated to more specific terms (99):
- rrp43 (exosome subunit Rrp43)
- rmp1 (ribonuclease MRP complex subunit)
- air1 (TRAMP complex zinc knuckle subunit Air1)
- pop8 (RNase P and RNase MRP subunit Pop8)
- cid11 (poly(A) polymerase Cid11)
- dis32 (3'-5'-exoribonuclease Dis32)
- cbc1 (nuclear cap-binding complex large subunit)
- tif45 (translation initiation factor eIF4E tif45)
- cid1 (terminal uridylyltransferase Cid1)
- pdc2 (topoisomerase II-associated deadenylation-dependent mRNA-decapping factor)
- iss10 (protein Iss10)
- exo2 (exonuclease II Exo2)
- edc3 (mRNA-decapping enhancer Edc3)
- rrp46 (exosome subunit Rrp46)
- not2 (CCR4-Not complex subunit Not2)
- zfs1 (zinc finger protein)
- dis3 (3'-5' exoribonuclease subunit Dis3)
- dbp2 (DEAD-box ATP-dependent RNA helicase DBP2)
- lsm1 (mRNA-decapping complex subunit Lsm1)
- sup35 (eRF3-like class 2 translation release factor sup35)
- mtl1 (exosome RNA helicase subunit Mtl1)
- rrp40 (exosome subunit Rrp40)
- caf1 (CCR4-NOT core DEDD family RNase subunit Caf1)
- rrp45 (exosome subunit Rrp45)
- rec14 (Ski complex WD repeat subunit Ski8)
- vts1 (RNA hairpin-binding protein)
- ctr1 (protein ctr1)
- nhm1 (m7G(5')pppN diphosphatase)
- fal1 (ATP-dependent RNA helicase)
- iss1 (fip1-like pre-mRNA polyadenylation factor)
- ski7 (ski complex-interacting GTPase)
- ebs1 (EST1 family protein)
- red5 (zinc finger CCCH domain-containing protein)
- upf1 (ATP-dependent RNA helicase Upf1)
- mmi1 (YTH family RNA-binding protein Mmi1)
- pan2 (poly(A)-specific ribonuclease complex subunit Pan2)
- tif452 (translation initiation factor eIF4E, 4F complex E subunit)
- dom34 (translation release factor eRF1 family protein)
- rrp41 (exosome 3'-5' phosphorolytic exoribonuclease Rrp41)
- not1 (CCR4-Not complex subunit Not1)
- cid13 (cytoplasmic poly(A) polymerase Cid13)
- din1 (RNA NAD-cap (NAD-forming) hydrolase/RNA pyrophosphohydrolase Din1)
- not3 (CCR4-Not complex subunit Not3/5)
- mpf1 (meiotic PUF family protein 1)
- ccr4 (CCR4-Not complex subunit Ccr4)
- swt1 (RNA endoribonuclease)
- cul4 (CLRC complex subunit, cullin 4)
- csl4 (exosome subunit Csl4)
- puf1 (RNA-binding protein)
- ski3 (Ski complex TPR repeat subunit Ski3)
- pac1 (double-strand-specific ribonuclease Pac1)
- hrb1 (RNA-binding and mRNA export factor)
- SPOM_SPBC9B6.11C (CCR4/nocturin family endoribonuclease)
- nrl1 (NRDE-2 family protein)
- mni1 (protein mni1)
- cbc3 (RNA cap binding protein cbc3)
- ubi4 (ubiquitin)
- pet127 (RNA metabolism pathway protein Pet127)
- nab2 (poly(A)-binding protein Nab2)
- erh1 (protein erh1)
- srp2 (guard protein for 5'-capping of pre-mRNAs Srp2/Npl3)
- ste13 (DExD/H-box ATP-dependent RNA helicase DHH1)
- lsm4 (U6 snRNP-associated protein Lsm4)
- mnh1 (protein mago nashi)
- mpf2 (meiotic pumilio family RNA-binding protein Mpf2)
- pab2 (poly(A)-binding protein Pab2)
- hbs1 (translation release factor complex GTPase subunit)
- ppk26 (PAN complex subunit Ppk26)
- lsm7 (U6 snRNP-associated protein Lsm7)
- rrp4 (exosome subunit Rrp4)
- red1 (protein Red1)
- puf4 (RNA-binding protein)
- mrt4 (mRNA turnover and ribosome assembly protein Mrt4)
- mot2 (CCR4-Not complex subunit Mot2)
- pan3 (poly(A)-specific ribonuclease complex subunit Pan3)
- rna15 (RNA-binding protein)
- puf5 (pumilio family RNA-binding protein Puf5)
- ddb1 (protein Ddb1)
- cti1 (Cut3-interacting exosome subunit Cti1)
- rrp6 (exosome 3'-5' exoribonuclease subunit Rrp6)
- dhp1 (5'-3' exoribonuclease Dhp1)
- dcp1 (mRNA-decapping complex regulatory subunit Dcp1)
- mpp6 (nuclear exosome-associated RNA binding protein Mpp6)
- upf2 (nonsense-mediated decay protein Upf2)
- cid16 (poly(A) polymerase Cid16)
- pnn1 (putative pinin-like protein ppn1)
- puf3 (pumilio family RNA-binding protein Puf3)
- edc1 (protein Edc1)
- mtr3 (exosome complex component mtr3)
- cbc2 (nuclear cap-binding complex large subunit)
- not11 (protein Not11)
- pdc1 (protein pdc1)
- pabp (major poly(A) binding protein Pabp/Pab1)
- pla1 (mRNA cleavage and polyadenylation specificity factor poly(A) polymerase Pla1)
- cue2 (SMR domain-containing protein)
- puf2 (pumilio family RNA-binding protein Puf2)
- rsm1 (zinc finger C3HC-type containing RNA export factor Rsm1)
- rrp42 (exosome subunit Rrp42)
- upf3 (protein upf3)
